# OBP4 (AT5G60850) (part 3 of 4)

Organism: Arabidopsis thaliana
Source: AGRIS AtRegNet

DAP-seq targets, PMID 27203113, continued:
AT4G11200, AT4G11290, AT4G11310, AT4G11320, AT4G11385, AT4G11393, AT4G11400, AT4G11410, AT4G11440, AT4G11450, AT4G11540, AT4G11550, AT4G11570, AT4G11590, AT4G11670, AT4G11680, AT4G11750, AT4G11810, AT4G11910, AT4G11940, AT4G11950, AT4G11990, AT4G12050, AT4G12060, AT4G12090,
AT4G12180, AT4G12190, AT4G12275, AT4G12280, AT4G12290, AT4G12410, AT4G12423, AT4G12432, AT4G12490, AT4G12520, AT4G12540, AT4G12640, AT4G12680, AT4G12690, AT4G12740, AT4G12750, AT4G12790, AT4G12810, AT4G12820, AT4G12830, AT4G12840, AT4G12915, AT4G12950, AT4G13040, AT4G13100,
AT4G13150, AT4G13180, AT4G13200, AT4G13210, AT4G13263, AT4G13264, AT4G13285, AT4G13330, AT4G13360, AT4G13400, AT4G13442, AT4G13470, AT4G13500, AT4G13505, AT4G13550, AT4G13580, AT4G13590, AT4G13600, AT4G13620, AT4G13630, AT4G13710, AT4G13730, AT4G13790, AT4G13990, AT4G13992,
AT4G14020, AT4G14060, AT4G14096, AT4G14160, AT4G14165, AT4G14200, AT4G14226, AT4G14240, AT4G14250, AT4G14301, AT4G14305, AT4G14345, AT4G14350, AT4G14358, AT4G14370, AT4G14380, AT4G14390, AT4G14403, AT4G14470, AT4G14530, AT4G14600, AT4G14610, AT4G14615, AT4G14620, AT4G14622,
AT4G14650, AT4G14661, AT4G14730, AT4G14740, AT4G14743, AT4G14746, AT4G14900, AT4G14920, AT4G14980, AT4G15020, AT4G15080, AT4G15120, AT4G15160, AT4G15240, AT4G15242, AT4G15390, AT4G15420, AT4G15430, AT4G15460, AT4G15590, AT4G15610, AT4G15620, AT4G15630, AT4G15660, AT4G15670,
AT4G15690, AT4G15710, AT4G15720, AT4G15730, AT4G15775, AT4G15830, AT4G15840, AT4G15885, AT4G15953, AT4G15970, AT4G16008, AT4G16024, AT4G16105, AT4G16140, AT4G16162, AT4G16180, AT4G16240, AT4G16330, AT4G16380, AT4G16410, AT4G16447, AT4G16451, AT4G16470, AT4G16475, AT4G16490,
AT4G16563, AT4G16610, AT4G16650, AT4G16670, AT4G16680, AT4G16720, AT4G16745, AT4G16748, AT4G16750, AT4G16790, AT4G16807, AT4G16830, AT4G16870, AT4G16930, AT4G16935, AT4G17000, AT4G17080, AT4G17140, AT4G17150, AT4G17240, AT4G17245, AT4G17310, AT4G17360, AT4G17370, AT4G17390,
AT4G17410, AT4G17440, AT4G17486, AT4G17565, AT4G17580, AT4G17587, AT4G17590, AT4G17660, AT4G17670, AT4G17700, AT4G17718, AT4G17780, AT4G17810, AT4G17900, AT4G17940, AT4G17960, AT4G17990, AT4G18220, AT4G18250, AT4G18260, AT4G18280, AT4G18282, AT4G18340, AT4G18372, AT4G18380,
AT4G18422, AT4G18425, AT4G18440, AT4G18450, AT4G18460, AT4G18530, AT4G18580, AT4G18810, AT4G18815, AT4G18823, AT4G18840, AT4G18850, AT4G18975, AT4G19060, AT4G19095, AT4G19112, AT4G19130, AT4G19160, AT4G19180, AT4G19200, AT4G19220, AT4G19400, AT4G19410, AT4G19420, AT4G19430,
AT4G19460, AT4G19510, AT4G19530, AT4G19580, AT4G19610, AT4G19670, AT4G19720, AT4G19740, AT4G19750, AT4G19760, AT4G19780, AT4G19829, AT4G19925, AT4G19970, AT4G20000, AT4G20040, AT4G20095, AT4G20160, AT4G20180, AT4G20190, AT4G20200, AT4G20230, AT4G20730, AT4G20760, AT4G20830,
AT4G20920, AT4G20930, AT4G20970, AT4G20980, AT4G21020, AT4G21060, AT4G21110, AT4G21240, AT4G21260, AT4G21360, AT4G21363, AT4G21420, AT4G21437, AT4G21500, AT4G21570, AT4G21605, AT4G21660, AT4G21700, AT4G21705, AT4G21780, AT4G21820, AT4G21890, AT4G21903, AT4G21920, AT4G21930,
AT4G21950, AT4G22165, AT4G22190, AT4G22214, AT4G22233, AT4G22290, AT4G22430, AT4G22470, AT4G22485, AT4G22505, AT4G22510, AT4G22513, AT4G22520, AT4G22545, AT4G22592, AT4G22620, AT4G22730, AT4G22760, AT4G22770, AT4G22785, AT4G22790, AT4G22800, AT4G22810, AT4G22850, AT4G22860,
AT4G22900, AT4G22960, AT4G22980, AT4G22990, AT4G23050, AT4G23120, AT4G23330, AT4G23340, AT4G23370, AT4G23380, AT4G23390, AT4G23432, AT4G23520, AT4G23530, AT4G23580, AT4G23740, AT4G23870, AT4G24015, AT4G24030, AT4G24050, AT4G24060, AT4G24090, AT4G24290, AT4G24310, AT4G24320,
AT4G24420, AT4G24430, AT4G24550, AT4G24565, AT4G24700, AT4G24780, AT4G24820, AT4G24840, AT4G24880, AT4G24950, AT4G25030, AT4G25070, AT4G25170, AT4G25280, AT4G25315, AT4G25320, AT4G25330, AT4G25400, AT4G25410, AT4G25433, AT4G25435, AT4G25610, AT4G25690, AT4G25692, AT4G25920,
AT4G26040, AT4G26060, AT4G26095, AT4G26120, AT4G26130, AT4G26220, AT4G26290, AT4G26310, AT4G26385, AT4G26410, AT4G26483, AT4G26490, AT4G26540, AT4G26580, AT4G26600, AT4G26620, AT4G26630, AT4G26675, AT4G26701, AT4G26710, AT4G26770, AT4G26790, AT4G26810, AT4G26880, AT4G26910,
AT4G26940, AT4G26950, AT4G26990, AT4G27090, AT4G27240, AT4G27250, AT4G27290, AT4G27340, AT4G27360, AT4G27435, AT4G27450, AT4G27510, AT4G27560, AT4G27570, AT4G27590, AT4G27640, AT4G27657, AT4G27740, AT4G27852, AT4G27870, AT4G27900, AT4G28100, AT4G28181, AT4G28200, AT4G28290,
AT4G28330, AT4G28397, AT4G28400, AT4G28440, AT4G28450, AT4G28570, AT4G28670, AT4G28706, AT4G28775, AT4G28800, AT4G28811, AT4G28815, AT4G28840, AT4G28920, AT4G28930, AT4G29035, AT4G29100, AT4G29370, AT4G29410, AT4G29450, AT4G29480, AT4G29520, AT4G29550, AT4G29570, AT4G29580,
AT4G29600, AT4G29630, AT4G29640, AT4G29650, AT4G29654, AT4G29680, AT4G29690, AT4G29710, AT4G29870, AT4G29890, AT4G29920, AT4G29930, AT4G29950, AT4G30020, AT4G30060, AT4G30090, AT4G30100, AT4G30150, AT4G30170, AT4G30180, AT4G30310, AT4G30330, AT4G30350, AT4G30400, AT4G30410,
AT4G30470, AT4G30500, AT4G30630, AT4G30770, AT4G30790, AT4G30820, AT4G30825, AT4G30940, AT4G30970, AT4G30990, AT4G30993, AT4G31000, AT4G31010, AT4G31030, AT4G31060, AT4G31115, AT4G31140, AT4G31210, AT4G31260, AT4G31280, AT4G31320, AT4G31330, AT4G31350, AT4G31360, AT4G31430,
AT4G31460, AT4G31520, AT4G31530, AT4G31660, AT4G31740, AT4G31860, AT4G31880, AT4G32050, AT4G32140, AT4G32160, AT4G32175, AT4G32265, AT4G32290, AT4G32330, AT4G32340, AT4G32350, AT4G32360, AT4G32370, AT4G32420, AT4G32440, AT4G32460, AT4G32470, AT4G32475, AT4G32510, AT4G32530,
AT4G32560, AT4G32600, AT4G32605, AT4G32620, AT4G32640, AT4G32670, AT4G32700, AT4G32785, AT4G32790, AT4G32800, AT4G32860, AT4G32870, AT4G32920, AT4G32960, AT4G32990, AT4G33060, AT4G33080, AT4G33150, AT4G33160, AT4G33170, AT4G33180, AT4G33290, AT4G33355, AT4G33380, AT4G33400,
AT4G33420, AT4G33440, AT4G33480, AT4G33620, AT4G33690, AT4G33700, AT4G33770, AT4G33780, AT4G33800, AT4G33810, AT4G33820, AT4G33840, AT4G33850, AT4G33890, AT4G33920, AT4G33960, AT4G34065, AT4G34090, AT4G34140, AT4G34180, AT4G34280, AT4G34320, AT4G34380, AT4G34400, AT4G34420,
AT4G34555, AT4G34588, AT4G34600, AT4G34630, AT4G34660, AT4G34690, AT4G34750, AT4G34760, AT4G34770, AT4G34950, AT4G34975, AT4G35070, AT4G35080, AT4G35110, AT4G35140, AT4G35240, AT4G35335, AT4G35370, AT4G35380, AT4G35510, AT4G35530, AT4G35720, AT4G35730, AT4G35750, AT4G35785,
AT4G35820, AT4G35850, AT4G35905, AT4G35910, AT4G35940, AT4G35987, AT4G36010, AT4G36032, AT4G36052, AT4G36080, AT4G36105, AT4G36150, AT4G36170, AT4G36370, AT4G36430, AT4G36440, AT4G36470, AT4G36520, AT4G36530, AT4G36550, AT4G36580, AT4G36635, AT4G36750, AT4G36790, AT4G36840,
AT4G36850, AT4G36860, AT4G36925, AT4G36945, AT4G36960, AT4G36970, AT4G37080, AT4G37095, AT4G37100, AT4G37110, AT4G37180, AT4G37235, AT4G37240, AT4G37250, AT4G37409, AT4G37440, AT4G37483, AT4G37520, AT4G37530, AT4G37550, AT4G37553, AT4G37570, AT4G37608, AT4G37660, AT4G37710,
AT4G37830, AT4G37850, AT4G37860, AT4G37950, AT4G38020, AT4G38030, AT4G38080, AT4G38100, AT4G38120, AT4G38200, AT4G38260, AT4G38350, AT4G38370, AT4G38560, AT4G38660, AT4G38730, AT4G38760, AT4G38780, AT4G38790, AT4G38860, AT4G38870, AT4G38890, AT4G38950, AT4G39040, AT4G39060,
AT4G39110, AT4G39160, AT4G39170, AT4G39195, AT4G39270, AT4G39280, AT4G39300, AT4G39360, AT4G39404, AT4G39420, AT4G39630, AT4G39670, AT4G39675, AT4G39690, AT4G39700, AT4G39720, AT4G39750, AT4G39753, AT4G39760, AT4G39780, AT4G39830, AT4G39840, AT4G39880, AT4G39985, AT4G40000,
AT4G40011, AT4G40045, AT4G40050, AT5G01010, AT5G01030, AT5G01080, AT5G01090, AT5G01110, AT5G01120, AT5G01140, AT5G01170, AT5G01175, AT5G01200, AT5G01210, AT5G01225, AT5G01230, AT5G01260, AT5G01350, AT5G01390, AT5G01430, AT5G01460, AT5G01480, AT5G01542, AT5G01660, AT5G01700,
AT5G01720, AT5G01780, AT5G01881, AT5G01910, AT5G01970, AT5G01990, AT5G02000, AT5G02220, AT5G02230, AT5G02330, AT5G02385, AT5G02440, AT5G02460, AT5G02480, AT5G02550, AT5G02570, AT5G02580, AT5G02590, AT5G02660, AT5G02740, AT5G02890, AT5G02910, AT5G02960, AT5G03230, AT5G03310,
AT5G03330, AT5G03390, AT5G03490, AT5G03495, AT5G03560, AT5G03580, AT5G03600, AT5G03610, AT5G03620, AT5G03640, AT5G03660, AT5G03668, AT5G03750, AT5G03775, AT5G03830, AT5G03858, AT5G03880, AT5G03905, AT5G03970, AT5G04020, AT5G04080, AT5G04120, AT5G04267, AT5G04310, AT5G04320,
AT5G04350, AT5G04480, AT5G04550, AT5G04600, AT5G04610, AT5G04650, AT5G04670, AT5G04680, AT5G04780, AT5G04810, AT5G04840, AT5G04860, AT5G04885, AT5G04920, AT5G04980, AT5G05010, AT5G05020, AT5G05050, AT5G05100, AT5G05140, AT5G05190, AT5G05220, AT5G05230, AT5G05310, AT5G05365,
AT5G05400, AT5G05530, AT5G05570, AT5G05640, AT5G05650, AT5G05670, AT5G05720, AT5G05790, AT5G05795, AT5G05830, AT5G05840, AT5G05890, AT5G05960, AT5G06130, AT5G06180, AT5G06190, AT5G06260, AT5G06330, AT5G06370, AT5G06400, AT5G06440, AT5G06480, AT5G06490, AT5G06520, AT5G06560,
AT5G06610, AT5G06670, AT5G06685, AT5G06700, AT5G06730, AT5G06750, AT5G06790, AT5G06830, AT5G06970, AT5G07040, AT5G07152, AT5G07215, AT5G07260, AT5G07310, AT5G07315, AT5G07322, AT5G07330, AT5G07475, AT5G07490, AT5G07580, AT5G07640, AT5G07685, AT5G07730, AT5G07740, AT5G07770,
AT5G07790, AT5G07810, AT5G07940, AT5G07970, AT5G08010, AT5G08075, AT5G08090, AT5G08220, AT5G08230, AT5G08240, AT5G08310, AT5G08350, AT5G08400, AT5G08430, AT5G08440, AT5G08480, AT5G08500, AT5G08520, AT5G08540, AT5G08630, AT5G08650, AT5G09210, AT5G09300, AT5G09345, AT5G09445,
AT5G09450, AT5G09460, AT5G09461, AT5G09462, AT5G09463, AT5G09540, AT5G09560, AT5G09620, AT5G09755, AT5G09760, AT5G09770, AT5G09800, AT5G09830, AT5G09850, AT5G09880, AT5G09960, AT5G10020, AT5G10040, AT5G10160, AT5G10190, AT5G10235, AT5G10278, AT5G10290, AT5G10310, AT5G10320,
AT5G10525, AT5G10570, AT5G10650, AT5G10660, AT5G10750, AT5G10800, AT5G10820, AT5G10890, AT5G10970, AT5G10980, AT5G10990, AT5G11080, AT5G11090, AT5G11130, AT5G11220, AT5G11240, AT5G11242, AT5G11340, AT5G11360, AT5G11410, AT5G11460, AT5G11470, AT5G11500, AT5G11560, AT5G11580,
AT5G11600, AT5G11660, AT5G11730, AT5G11760, AT5G11770, AT5G11810, AT5G11820, AT5G11840, AT5G11870, AT5G11910, AT5G11940, AT5G11960, AT5G12040, AT5G12050, AT5G12060, AT5G12070, AT5G12085, AT5G12150, AT5G12190, AT5G12220, AT5G12280, AT5G12350, AT5G12360, AT5G12410, AT5G12420,
AT5G12450, AT5G12460, AT5G12890, AT5G12900, AT5G12910, AT5G12920, AT5G12970, AT5G13181, AT5G13200, AT5G13240, AT5G13250, AT5G13350, AT5G13370, AT5G13380, AT5G13410, AT5G13485, AT5G13560, AT5G13590, AT5G13760, AT5G13770, AT5G13810, AT5G13880, AT5G13940, AT5G13970, AT5G14011,
AT5G14030, AT5G14080, AT5G14120, AT5G14210, AT5G14230, AT5G14370, AT5G14390, AT5G14410, AT5G14460, AT5G14480, AT5G14495, AT5G14520, AT5G14530, AT5G14580, AT5G14600, AT5G14610, AT5G14700, AT5G14710, AT5G14720, AT5G14770, AT5G14790, AT5G14860, AT5G14880, AT5G14890, AT5G14920,
AT5G14940, AT5G14970, AT5G15010, AT5G15030, AT5G15040, AT5G15070, AT5G15080, AT5G15120, AT5G15140, AT5G15260, AT5G15300, AT5G15320, AT5G15570, AT5G15640, AT5G15660, AT5G15670, AT5G15680, AT5G15750, AT5G15790, AT5G15802, AT5G15845, AT5G15950, AT5G15990, AT5G16010, AT5G16030,
AT5G16060, AT5G16090, AT5G16110, AT5G16120, AT5G16230, AT5G16250, AT5G16280, AT5G16286, AT5G16300, AT5G16350, AT5G16450, AT5G16500, AT5G16550, AT5G16567, AT5G16590, AT5G16610, AT5G16680, AT5G16700, AT5G16720, AT5G16740, AT5G16800, AT5G16860, AT5G16900, AT5G16940, AT5G17000,
AT5G17070, AT5G17080, AT5G17250, AT5G17270, AT5G17370, AT5G17410, AT5G17440, AT5G17600, AT5G17650, AT5G17700, AT5G17760, AT5G17795, AT5G17820, AT5G17840, AT5G17847, AT5G17850, AT5G17900, AT5G17930, AT5G17980, AT5G18037, AT5G18040, AT5G18065, AT5G18090, AT5G18150, AT5G18160,
AT5G18190, AT5G18230, AT5G18250, AT5G18260, AT5G18310, AT5G18320, AT5G18330, AT5G18407, AT5G18430, AT5G18460, AT5G18470, AT5G18475, AT5G18500, AT5G18540, AT5G18590, AT5G18600, AT5G18650, AT5G18720, AT5G18730, AT5G18750, AT5G18755, AT5G18920, AT5G18940, AT5G18950, AT5G18980,
AT5G18990, AT5G19030, AT5G19060, AT5G19070, AT5G19090, AT5G19095, AT5G19165, AT5G19190, AT5G19300, AT5G19390, AT5G19440, AT5G19473, AT5G19480, AT5G19485, AT5G19640, AT5G19700, AT5G19720, AT5G19750, AT5G19830, AT5G19840, AT5G19875, AT5G19880, AT5G19900, AT5G19950, AT5G19960,
AT5G19970, AT5G20000, AT5G20030, AT5G20080, AT5G20120, AT5G20181, AT5G20220, AT5G20310, AT5G20370, AT5G20440, AT5G20550, AT5G20580, AT5G20780, AT5G20810, AT5G20840, AT5G20860, AT5G20940, AT5G20970, AT5G21030, AT5G21080, AT5G21090, AT5G21105, AT5G21110, AT5G21125, AT5G21222,
AT5G21535, AT5G21900, AT5G21940, AT5G22090, AT5G22100, AT5G22120, AT5G22150, AT5G22210, AT5G22310, AT5G22390, AT5G22400, AT5G22430, AT5G22440, AT5G22460, AT5G22470, AT5G22530, AT5G22555, AT5G22560, AT5G22600, AT5G22620, AT5G22730, AT5G22780, AT5G22791, AT5G22850, AT5G22860,
AT5G22930, AT5G23027, AT5G23100, AT5G23110, AT5G23155, AT5G23160, AT5G23212, AT5G23240, AT5G23250, AT5G23350, AT5G23370, AT5G23380, AT5G23390, AT5G23400, AT5G23405, AT5G23413, AT5G23430, AT5G23460, AT5G23480, AT5G23490, AT5G23575, AT5G23680, AT5G23700, AT5G23760, AT5G23850,
AT5G23890, AT5G23910, AT5G23970, AT5G23989, AT5G24000, AT5G24010, AT5G24070, AT5G24155, AT5G24190, AT5G24200, AT5G24210, AT5G24220, AT5G24230, AT5G24250, AT5G24260, AT5G24313, AT5G24316, AT5G24320, AT5G24350, AT5G24390, AT5G24460, AT5G24570, AT5G24580, AT5G24620, AT5G24680,
AT5G24735, AT5G24740, AT5G24750, AT5G24790, AT5G24840, AT5G24890, AT5G24970, AT5G25020, AT5G25040, AT5G25050, AT5G25170, AT5G25200, AT5G25210, AT5G25230, AT5G25240, AT5G25280, AT5G25290, AT5G25300, AT5G25310, AT5G25340, AT5G25410, AT5G25440, AT5G25470, AT5G25475, AT5G25490,
AT5G25500, AT5G25590, AT5G25600, AT5G25615, AT5G25625, AT5G25630, AT5G25750, AT5G25757, AT5G25770, AT5G25800, AT5G25820, AT5G25840, AT5G26015, AT5G26080, AT5G26090, AT5G26190, AT5G26220, AT5G26233, AT5G26262, AT5G26280, AT5G26286, AT5G26300, AT5G26330, AT5G26600, AT5G26610,
AT5G26617, AT5G26620, AT5G26630, AT5G26670, AT5G26673, AT5G26680, AT5G26717, AT5G26730, AT5G26731, AT5G26740, AT5G26749, AT5G26770, AT5G26790, AT5G26810, AT5G26840, AT5G26848, AT5G26850, AT5G26912, AT5G27010, AT5G27095, AT5G27220, AT5G27230, AT5G27550, AT5G27603, AT5G27606,
AT5G27800, AT5G27850, AT5G27880, AT5G27889, AT5G27890, AT5G27902, AT5G27930, AT5G27950, AT5G28000, AT5G28040, AT5G28050, AT5G28052, AT5G28140, AT5G28145, AT5G28180, AT5G28190, AT5G28237, AT5G28260, AT5G28280, AT5G28285, AT5G28300, AT5G28400, AT5G28463, AT5G28469, AT5G28470,
AT5G28487, AT5G28495, AT5G28497, AT5G28500, AT5G28515, AT5G28523, AT5G28525, AT5G28527, AT5G28545, AT5G28560, AT5G28570, AT5G28600, AT5G28642, AT5G28644, AT5G28690, AT5G28698, AT5G28700, AT5G28765, AT5G28776, AT5G28785, AT5G28821, AT5G28823, AT5G28830, AT5G28865, AT5G28880,
AT5G28885, AT5G28886, AT5G28888, AT5G28890, AT5G28894, AT5G28897, AT5G28916, AT5G28927, AT5G28928, AT5G28935, AT5G28940, AT5G29026, AT5G29029, AT5G29031, AT5G29054, AT5G29550, AT5G29624, AT5G29635, AT5G29890, AT5G29975, AT5G30060, AT5G30380, AT5G30390, AT5G30406, AT5G30428,
AT5G30460, AT5G30495, AT5G31804, AT5G32037, AT5G32440, AT5G32569, AT5G32605, AT5G32616, AT5G32678, AT5G32825, AT5G32975, AT5G33070, AT5G33075, AT5G33200, AT5G33259, AT5G33270, AT5G33280, AT5G33285, AT5G33330, AT5G33365, AT5G33370, AT5G33382, AT5G33402, AT5G33421, AT5G33428,
AT5G33432, AT5G33436, AT5G33715, AT5G34560, AT5G34770, AT5G34832, AT5G34839, AT5G34840, AT5G34847, AT5G34852, AT5G34869, AT5G34930, AT5G34965, AT5G35160, AT5G35180, AT5G35240, AT5G35339, AT5G35341, AT5G35344, AT5G35400, AT5G35413, AT5G35416, AT5G35425, AT5G35430, AT5G35460,
AT5G35470, AT5G35525, AT5G35555, AT5G35580, AT5G35601, AT5G35606, AT5G35610, AT5G35615, AT5G35740, AT5G35753, AT5G35760, AT5G35810, AT5G35830, AT5G35860, AT5G35910, AT5G35930, AT5G35932, AT5G35935, AT5G35950, AT5G35965, AT5G36015, AT5G36100, AT5G36160, AT5G36190, AT5G36200,
AT5G36223, AT5G36240, AT5G36260, AT5G36290, AT5G36296, AT5G36903, AT5G36960, AT5G36990, AT5G37070, AT5G37072, AT5G37080, AT5G37130, AT5G37140, AT5G37160, AT5G37170, AT5G37230, AT5G37240, AT5G37310, AT5G37320, AT5G37340, AT5G37360, AT5G37440, AT5G37445, AT5G37476, AT5G37478,
AT5G37490, AT5G37520, AT5G37690, AT5G37730, AT5G37790, AT5G37795, AT5G37870, AT5G37880, AT5G37940, AT5G38000, AT5G38010, AT5G38035, AT5G38080, AT5G38096, AT5G38100, AT5G38155, AT5G38160, AT5G38220, AT5G38230, AT5G38240, AT5G38260, AT5G38275, AT5G38300, AT5G38310, AT5G38340,
AT5G38370, AT5G38393, AT5G38440, AT5G38490, AT5G38500, AT5G38510, AT5G38690, AT5G38720, AT5G38730, AT5G38750, AT5G38760, AT5G38790, AT5G38840, AT5G38850, AT5G38895, AT5G38910, AT5G38960, AT5G38975, AT5G39090, AT5G39120, AT5G39230, AT5G39245, AT5G39250, AT5G39330, AT5G39380,
AT5G39410, AT5G39471, AT5G39473, AT5G39480, AT5G39520, AT5G39770, AT5G39850, AT5G39870, AT5G40000, AT5G40020, AT5G40040, AT5G40060, AT5G40130, AT5G40140, AT5G40250, AT5G40300, AT5G40310, AT5G40316, AT5G40348, AT5G40450, AT5G40510, AT5G40520, AT5G40540, AT5G40620, AT5G40690,
AT5G40700, AT5G40720, AT5G40810, AT5G40860, AT5G40920, AT5G40970, AT5G41030, AT5G41060, AT5G41100, AT5G41130, AT5G41140, AT5G41190, AT5G41310, AT5G41390, AT5G41400, AT5G41401, AT5G41450, AT5G41470, AT5G41540, AT5G41605, AT5G41614, AT5G41640, AT5G41660, AT5G41685, AT5G41690,
AT5G41720, AT5G41740, AT5G41750, AT5G41761, AT5G41765, AT5G41810, AT5G41890, AT5G41940, AT5G42053, AT5G42140, AT5G42146, AT5G42190, AT5G42200, AT5G42203, AT5G42210, AT5G42220, AT5G42223, AT5G42232, AT5G42250, AT5G42290, AT5G42323, AT5G42360, AT5G42405, AT5G42420, AT5G42430,
AT5G42500, AT5G42504, AT5G42560, AT5G42570, AT5G42620, AT5G42640, AT5G42645, AT5G42655, AT5G42660, AT5G42670, AT5G42720, AT5G42730, AT5G42840, AT5G42930, AT5G42940, AT5G42965, AT5G43000, AT5G43066, AT5G43150, AT5G43180, AT5G43240, AT5G43310, AT5G43403, AT5G43410, AT5G43420,
AT5G43535, AT5G43660, AT5G43680, AT5G43720, AT5G43745, AT5G43790, AT5G43800, AT5G43870, AT5G43910, AT5G43930, AT5G44040, AT5G44060, AT5G44065, AT5G44080, AT5G44090, AT5G44150, AT5G44170, AT5G44220, AT5G44230, AT5G44250, AT5G44270, AT5G44290, AT5G44300, AT5G44306, AT5G44320,
AT5G44350, AT5G44360, AT5G44410, AT5G44418, AT5G44470, AT5G44500, AT5G44520, AT5G44550, AT5G44565, AT5G44572, AT5G44578, AT5G44582, AT5G44585, AT5G44590, AT5G44660, AT5G44720, AT5G44730, AT5G44760, AT5G44770, AT5G44860, AT5G44894, AT5G44910, AT5G44990, AT5G45000, AT5G45020,
AT5G45030, AT5G45060, AT5G45095, AT5G45170, AT5G45190, AT5G45200, AT5G45210, AT5G45220, AT5G45240, AT5G45276, AT5G45310, AT5G45320, AT5G45350, AT5G45410, AT5G45428, AT5G45472, AT5G45500, AT5G45520, AT5G45540, AT5G45560, AT5G45570, AT5G45640, AT5G45760, AT5G45780, AT5G45790,
AT5G45920, AT5G45950, AT5G45960, AT5G46010, AT5G46013, AT5G46070, AT5G46080, AT5G46120, AT5G46195, AT5G46295, AT5G46300, AT5G46310, AT5G46417, AT5G46490, AT5G46530, AT5G46550, AT5G46580, AT5G46595, AT5G46660, AT5G46710, AT5G46730, AT5G46780, AT5G46850, AT5G46870, AT5G46871,
AT5G46874, AT5G46890, AT5G46900, AT5G46910, AT5G46915, AT5G47020, AT5G47060, AT5G47070, AT5G47130, AT5G47160, AT5G47170, AT5G47225, AT5G47380, AT5G47420, AT5G47510, AT5G47540, AT5G47550, AT5G47610, AT5G47635, AT5G47690, AT5G47700, AT5G47730, AT5G47740, AT5G47800, AT5G47830,
AT5G47860, AT5G47928, AT5G47950, AT5G48020, AT5G48060, AT5G48110, AT5G48175, AT5G48220, AT5G48290, AT5G48350, AT5G48360, AT5G48412, AT5G48460, AT5G48465, AT5G48490, AT5G48500, AT5G48510, AT5G48540, AT5G48550, AT5G48560, AT5G48570, AT5G48610, AT5G48620, AT5G48630, AT5G48650,
AT5G48660, AT5G48680, AT5G48690, AT5G48710, AT5G48730, AT5G48750, AT5G48780, AT5G48790, AT5G48800, AT5G48970, AT5G49050, AT5G49120, AT5G49170, AT5G49180, AT5G49215, AT5G49280, AT5G49320, AT5G49334, AT5G49350, AT5G49370, AT5G49380, AT5G49430, AT5G49465, AT5G49500, AT5G49530,
AT5G49540, AT5G49580, AT5G49610, AT5G49665, AT5G49680, AT5G49690, AT5G49700, AT5G49780, AT5G49800, AT5G49850, AT5G49900, AT5G49945, AT5G49960, AT5G49990, AT5G50010, AT5G50011, AT5G50012, AT5G50020, AT5G50050, AT5G50060, AT5G50100, AT5G50120, AT5G50130, AT5G50150, AT5G50175,
AT5G50290, AT5G50310, AT5G50340, AT5G50350, AT5G50420, AT5G50450, AT5G50780, AT5G50805, AT5G50860, AT5G50900, AT5G50915, AT5G50990, AT5G51150, AT5G51195, AT5G51250, AT5G51270, AT5G51280, AT5G51360, AT5G51410, AT5G51470, AT5G51510, AT5G51570, AT5G51590, AT5G51610, AT5G51670,
AT5G51730, AT5G51770, AT5G51780, AT5G51795, AT5G51812, AT5G51880, AT5G51920, AT5G52020, AT5G52050, AT5G52055, AT5G52070, AT5G52080, AT5G52280, AT5G52430, AT5G52495, AT5G52530, AT5G52580, AT5G52710, AT5G52750, AT5G52770, AT5G52810, AT5G52820, AT5G52840, AT5G52880, AT5G52882,
AT5G52890, AT5G52901, AT5G53030, AT5G53135, AT5G53150, AT5G53380, AT5G53410, AT5G53420, AT5G53451, AT5G53486, AT5G53500, AT5G53570, AT5G53592, AT5G53690, AT5G53700, AT5G53720, AT5G53730, AT5G53740, AT5G53750, AT5G53770, AT5G53780, AT5G53790, AT5G53800, AT5G53840, AT5G53880,
AT5G53940, AT5G53960, AT5G54067, AT5G54090, AT5G54145, AT5G54148, AT5G54210, AT5G54240, AT5G54300, AT5G54400, AT5G54410, AT5G54420, AT5G54460, AT5G54480, AT5G54520, AT5G54569, AT5G54720, AT5G54750, AT5G54780, AT5G54830, AT5G54865, AT5G54920, AT5G55040, AT5G55050, AT5G55380,
AT5G55420, AT5G55430, AT5G55508, AT5G55530, AT5G55550, AT5G55560, AT5G55565, AT5G55650, AT5G55660, AT5G55750, AT5G55780, AT5G55800, AT5G55830, AT5G55855, AT5G55870, AT5G55900, AT5G55950, AT5G55980, AT5G56040, AT5G56050, AT5G56060, AT5G56070, AT5G56100, AT5G56120, AT5G56160,
AT5G56200, AT5G56220, AT5G56350, AT5G56380, AT5G56520, AT5G56530, AT5G56544, AT5G56560, AT5G56570, AT5G56790, AT5G56840, AT5G56850, AT5G56865, AT5G56880, AT5G56890, AT5G56920, AT5G56960, AT5G56975, AT5G56990, AT5G57060, AT5G57070, AT5G57080, AT5G57100, AT5G57120, AT5G57123,
AT5G57126, AT5G57130, AT5G57150, AT5G57170, AT5G57200, AT5G57210, AT5G57250, AT5G57330, AT5G57345, AT5G57391, AT5G57400, AT5G57410, AT5G57480, AT5G57500, AT5G57510, AT5G57670, AT5G57710, AT5G57720, AT5G57750, AT5G57770, AT5G57840, AT5G57910, AT5G58000, AT5G58005, AT5G58100,
AT5G58110, AT5G58120, AT5G58160, AT5G58200, AT5G58300, AT5G58330, AT5G58390, AT5G58420, AT5G58510, AT5G58530, AT5G58610, AT5G58680, AT5G58720, AT5G58800, AT5G58980, AT5G59000, AT5G59020, AT5G59080, AT5G59110, AT5G59130, AT5G59260, AT5G59270, AT5G59350, AT5G59360, AT5G59390,
AT5G59470, AT5G59690, AT5G59740, AT5G59770, AT5G59790, AT5G59840, AT5G59850, AT5G59960, AT5G59990, AT5G60080, AT5G60090, AT5G60160, AT5G60190, AT5G60260, AT5G60285, AT5G60400, AT5G60430, AT5G60470, AT5G60548, AT5G60553, AT5G60590, AT5G60610, AT5G60630, AT5G60650, AT5G60670,
AT5G60700, AT5G60710, AT5G60750, AT5G60760, AT5G60945, AT5G60978, AT5G61090, AT5G61100, AT5G61140, AT5G61190, AT5G61300, AT5G61330, AT5G61345, AT5G61390, AT5G61412, AT5G61490, AT5G61530, AT5G61560, AT5G61570, AT5G61720, AT5G61890, AT5G61970, AT5G61997, AT5G62130, AT5G62140,
AT5G62360, AT5G62420, AT5G62560, AT5G62576, AT5G62580, AT5G62620, AT5G62660, AT5G62710, AT5G62750, AT5G62770, AT5G62780, AT5G62800, AT5G62830, AT5G62865, AT5G62890, AT5G62910, AT5G63040, AT5G63060, AT5G63087, AT5G63100, AT5G63135, AT5G63150, AT5G63168, AT5G63180, AT5G63190,
AT5G63260, AT5G63340, AT5G63350, AT5G63410, AT5G63460, AT5G63480, AT5G63490, AT5G63550, AT5G63630, AT5G63700, AT5G63710, AT5G63820, AT5G63930, AT5G63940, AT5G63960, AT5G63990, AT5G64030, AT5G64100, AT5G64220, AT5G64250, AT5G64320, AT5G64341, AT5G64342, AT5G64343, AT5G64420,
AT5G64450, AT5G64500, AT5G64540, AT5G64572, AT5G64650, AT5G64690, AT5G64710, AT5G64735, AT5G64780, AT5G64790, AT5G64830, AT5G64850, AT5G64855, AT5G64880, AT5G65000, AT5G65130, AT5G65170, AT5G65180, AT5G65220, AT5G65240, AT5G65250, AT5G65305, AT5G65340, AT5G65380, AT5G65440,
AT5G65445, AT5G65470, AT5G65540, AT5G65560, AT5G65575, AT5G65590, AT5G65650, AT5G65660, AT5G65676, AT5G65687, AT5G65900, AT5G65925, AT5G65960, AT5G65980, AT5G66050, AT5G66180, AT5G66220, AT5G66310, AT5G66340, AT5G66370, AT5G66420, AT5G66430, AT5G66440, AT5G66535, AT5G66550,
AT5G66560, AT5G66600, AT5G66607, AT5G66650, AT5G66658, AT5G66720, AT5G66770, AT5G66800, AT5G66815, AT5G66816, AT5G66817, AT5G66820, AT5G66840, AT5G66930, AT5G66940, AT5G67000, AT5G67010, AT5G67020, AT5G67050, AT5G67120, AT5G67140, AT5G67200, AT5G67265, AT5G67290, AT5G67350,
AT5G67411, AT5G67430, AT5G67490, AT5G67540, AT5G67620, AT5G67640, ATA27, ATAF2, ATAUX2-11, ATB BETA, ATB' DELTA, ATBETAFRUCT4, ATBFRUCT1, ATBRXL2, ATC, ATCES1, ATCHR12, ATCHX5, ATCHX7, ATCOAE, ATCRT1, ATCS, ATCTH, ATECP31, ATERDJ2B,
ATFP8, ATG18G, ATG3, ATG6, ATG8G, ATGP4, ATH1, ATH9, ATHB-15, ATHB13, ATHSP22.0, ATHXK4, ATIM, AtIPCS1, AtIPCS3, ATJ1, ATJ6, ATK2, ATK4, ATK5, AtkdsA1, ATL2, ATL3, ATL4, ATL43,
ATL4H, ATL5, ATL63, ATL8, ATLIG4, ATLP-1, ATM, ATMAK3, ATMAP65-6, ATMIN7, ATMND1, ATMPK13, ATMRK1, AtMYB103, ATMYC1, ATN, ATN1, ATNTT2, ATOZI1, ATP-PRT2, ATPK7, ATPMEPCRD, ATPXG2, ATR, ATRAD17,
ATRBP45C, ATRER1C1, ATRX, ATRZ-1A, ATS1, ATS3, AtS40-3, ATSAC1B, ATSDI1, AtSec20, ATSIK, ATSK12, ATSMC2, ATSPS4F, ATSRL1, ATSYTF, ATTPPA, ATTPS6, ATVPS33, ATXR2, ATXR6, AUF1, AUG3, AUG4, AUG6
